Organism: Homo sapiens
Source: MSigDB 2026.2.Hs, GO biological process

Members (8):
- CHRNA3 (cholinergic receptor nicotinic alpha 3 subunit)
- CHRNA7 (cholinergic receptor nicotinic alpha 7 subunit)
- CHRNB2 (cholinergic receptor nicotinic beta 2 subunit)
- CHRNB4 (cholinergic receptor nicotinic beta 4 subunit)
- KCNMA1 (potassium calcium-activated channel subfamily M alpha 1)
- PTGER1 (prostaglandin E receptor 1)
- SCN11A (sodium voltage-gated channel alpha subunit 11)
- TACR1 (tachykinin receptor 1)

Gene set: GOBP_MICTURITION
micturition
Exact source: GO:0060073
